TG(18:3(6Z,9Z,12Z)/22:0/18:3(6Z,9Z,12Z))
Homo sapiens, Harmonizome dataset HMDB Metabolites of Enzymes

Link: http://www.hmdb.ca/metabolites/HMDB52915
Set type: metabolite
Association: protein-metabolite associations by manual literature curation
Measurement: association by literature curation

Genes (34):
APOA1, APOA4, APOA5, APOB, APOC3, APOE, CD36, CEL, CES1, CETP, CPT1A, CPT1B, CPT2, DGAT1, DGAT2, LIPA, LIPC, LIPE, LIPF, LIPG, LPL, MGLL, MOGAT1, MOGAT2, MOGAT3,
MTTP, P4HB, PLB1, PNLIP, PNLIPRP1, PNLIPRP2, PNPLA3, PNPLA4, SLC27A1
